# ZXDB (zinc finger X-linked duplicated B)

Organism: Homo sapiens
Source: ChEA3 tissue library, circulatory
Content: genes co-expressed with the factor in samples of this tissue

Co-expressed genes (300):
FOXK1, TMPPE, CRIM1, ZBTB18, ZMYM1, ZDHHC2, GALNT4, ZNF518B, CSNK1G1, RAB33B, ZXDA, POMK, WDR43, PTCHD4, ANKRD50, AXL, TBC1D30, SLFN12, UVRAG, BAG5, AJUBA, ABL2, RP11-331F4.4, C6orf62, INTS2,
CSNK1A1, GLCE, TNFSF18, MYCT1, LNX2, CLCN4, ATF6, XPO4, ARFGEF2, PUM1, PUS7, ZNF22, NOTCH1, CD274, ARHGEF28, WASHC4, BEND3, NAA30, SLC7A14, NCK1, ZNF35, TNFRSF10A, LAMB1, SNTB2, SYNJ2,
CDCA4P4, NLGN1, FBXO28, CTRB2, ZNF747, VMA21, CTRB1, MYO5A, SASH1, TRIM5, PHACTR2, LMTK2, GTF3C4, WRN, ARHGAP24, PAFAH1B2, TRUB1, TEX15, NR3C2, STYK1, GNG12, ZNRF3, SLC30A7, EDN1, RRP1B,
HHIP, ARHGAP29, PARP12, PTPN14, EHD4, HIVEP1, CDYL2, ANXA3, MAP2, CCDC50, AGPAT5, STT3A, CLDN11, ZNF280C, WDCP, TNFSF15, LETM1, YY1, ATL3, ZNF317, ZC3HAV1L, REST, ARPP19, FBXO21, DPY19L1,
ZBTB14, ZNF697, DNAJC14, ATP6V1A, ARFGEF3, SPTBN2, NANP, NOL4L, CDC42BPA, TGIF2, FLNB, RELL1, RNF2, LY75, CDCA4P1, STYX, RIN2, TMEM184C, AL662852.1, AL929561.1, BX248413.1, CR388407.1, CR547123.1, CR933783.1, LARP4B,
CNTNAP3B, SLC7A11, KRABD2, NHSL1, DOCK4, THBS1, MAK16, RP5-1025A1.2, SLC25A51, ARHGEF10, PRKCE, CDKAL1, CLPX, CCDC43, ASB7, GATAD2A, GOLGA3, SLC25A6P6, MYH9, SMARCAD1, CTNNB1, DCUN1D3, SET, TBCCD1, TMTC3,
ZNF286A, FANCF, BNIP3P17, SUMO2P12, GDI2, HOXD1, MYOF, CAPZA2, MEX3C, IL1RAPL1, TNPO1, PARP4P2, ZC3HAV1, KDM3B, BCL10, ANO2, USP25, HLA-DRB9, RP11-378N18.1, RP11-68D16.1, RP11-856M7.8, LSMEM2, EPB41L5, ELP3, MACO1,
CRKL, PPAT, CRK, ZKSCAN2, FRMD5, ATP7A, SLC39A9, LGALS14, PGM2L1, PALM2AKAP2, SLFN11, TMCC1, THAP1, CANX, SNRK, MYNN, OFD1P3Y, DAZ2, DAZ3, MARK2P10, RP11-536C10.5, MERTK, SUMO2P2, NUDCD1, IMPG1,
CTNNA1, ZCCHC2, KIAA1549, MEX3D, RAB3D, ZNF792, MTCO3P1, RP11-101B14.4, PPP4R1L, HOXA3, ZBED8, PRDM10, ICA1, AC005042.3, RP1-169P22.2, FAM3B, SCN8A, KPNA6, NRAS, TMEM64, CDK13, SALL3, RBBP5, RP11-776A13.4, OR11H12,
RP11-460B17.1, LRRC8A, RP11-1281K21.9, RP11-517B11.6, SUDS3, CDY3P, LY75-CD302, CLEC1A, CADPS2, PCDH19, OR7E26P, MRPS5P3, RAI14, FAM114A2, RP11-703P11.1, SERPINB9, CNTD1, EIF2S3, RP11-134C1.1, COX15, TNFRSF10B, CTD-2062O1.1, WBP1LP12, CDV3, MDM2,
CNTNAP3, RP11-518K17.4, PKN2, MECOM, MARCKS, AP000358.5, RP11-275O4.4, RP11-483E23.9, RP4-555N2.4, AEN, RBM17P2, FLNA, AC006548.26, AC012306.2, CDY11P, H2AC2P, MBD3L4, OR4A1P, OR4C2P, OR7A15P, RP11-62L10.1, RP13-644M16.3, RP3-491M17.1, RP5-1128N12.2, TSPY13P,
IGKV2OR22-4, NMNAT1P5, RP1-138A5.2, POGLUT2P1, RP11-390P2.2, NUDT17, DIPK2A, ATP8A2, EIF2A, MKRN2, ZSWIM6, KRTAP13-1, MTCO2P18, OR5H14, RP11-795A2.2, MAPKBP1, ARL6IP6, GIPC2, TCF12, SLC12A2, FEZ2, PAK1IP1, SBNO1, CASKIN1, TDRD7
